Organism: Homo sapiens
Source: Harmonizome dataset Reactome Pathways 2024
Set type: pathway
Association: protein-pathway associations from curated pathways
Measurement: association by literature curation

Genes (20):
- MUCL1 (mucin like 1)
- MUC4 (mucin 4, cell surface associated)
- MUC13 (mucin 13, cell surface associated)
- MUC1 (mucin 1, cell surface associated)
- MUC12 (mucin 12, cell surface associated)
- MUC15 (mucin 15, cell surface associated)
- MUC19 (mucin 19, oligomeric (gene/pseudogene))
- MUC7 (mucin 7, secreted)
- MUC3B (mucin 3B, cell surface associated)
- MUC17 (mucin 17, cell surface associated)
- MUC20 (mucin 20, cell surface associated)
- C1GALT1C1 (C1GALT1 specific chaperone 1)
- MUC6 (mucin 6, oligomeric mucus/gel-forming (gene/pseudogene))
- MUC5B (mucin 5B, oligomeric mucus/gel-forming)
- MUC16 (mucin 16, cell surface associated)
- MUC5AC (mucin 5AC, oligomeric mucus/gel-forming)
- MUC21 (mucin 21, cell surface associated)
- C1GALT1 (core 1 synthase, glycoprotein-N-acetylgalactosamine 3-beta-galactosyltransferase 1)
- MUC2 (mucin 2, oligomeric mucus/gel-forming)
- MUC3A (mucin 3A, cell surface associated)

Set: Defective C1GALT1C1 causes TNPS
Link: https://reactome.org/PathwayBrowser/#/R-HSA-5083632
